Spalax carmeli: curated Gene Ontology annotations
Source: UniProt-GOA
Evidence codes: ISS sequence or structural similarity

circadian regulation of gene expression (biological process, GO:0032922)
- Clock (Circadian locomoter output cycles protein kaput): involved in, ISS

positive regulation of DNA-templated transcription (biological process, GO:0045893)
- Clock: involved in, ISS

proteasome-mediated ubiquitin-dependent protein catabolic process (biological process, GO:0043161)
- Clock: involved in, ISS

protein acetylation (biological process, GO:0006473)
- Clock: involved in, ISS

regulation of DNA-templated transcription (biological process, GO:0006355)
- Clock: involved in, ISS

regulation of circadian rhythm (biological process, GO:0042752)
- Clock: involved in, ISS

regulation of hair cycle (biological process, GO:0042634)
- Clock: involved in, ISS

regulation of insulin secretion (biological process, GO:0050796)
- Clock: involved in, ISS

regulation of type B pancreatic cell development (biological process, GO:2000074)
- Clock: involved in, ISS

response to redox state (biological process, GO:0051775)
- Clock: involved in, ISS

spermatogenesis (biological process, GO:0007283)
- Clock: involved in, ISS

DNA binding (molecular function, GO:0003677)
- Clock: enables, ISS

DNA-binding transcription factor activity (molecular function, GO:0003700)
- Clock: enables, ISS

E-box binding (molecular function, GO:0070888)
- Clock: enables, ISS

RNA polymerase II cis-regulatory region sequence-specific DNA binding (molecular function, GO:0000978)
- Clock: enables, ISS

histone acetyltransferase activity (molecular function, GO:0004402)
- Clock: enables, ISS

chromatoid body (cellular component, GO:0033391)
- Clock: located in, ISS

cytoplasm (cellular component, GO:0005737)
- Clock: located in, ISS

cytosol (cellular component, GO:0005829)
- Clock: located in, ISS

nucleus (cellular component, GO:0005634)
- Clock: located in, ISS

transcription regulator complex (cellular component, GO:0005667)
- Clock: part of, ISS
